response to interleukin-12
Homo sapiens, miEAA, miRPathDB GO Biological process mature

microRNAs (19):
hsa-miR-1-3p hsa-miR-133a-3p hsa-miR-133b hsa-miR-15b-5p hsa-miR-16-5p hsa-miR-200b-3p hsa-miR-206 hsa-miR-224-5p hsa-miR-23b-3p hsa-miR-30c-5p hsa-miR-378a-3p hsa-miR-378b hsa-miR-422a hsa-miR-4638-3p hsa-miR-524-5p hsa-miR-615-3p hsa-miR-625-3p hsa-miR-651-3p hsa-miR-668-3p
